# Zfp560 (zinc finger protein 560)

Organism: Mus musculus
Source: DoRothEA, low-confidence levels D and E
Confidence scale: A (highest, curated) to E (lowest, predicted from motifs or co-expression)

Confidence E, positive mode of regulation (809):
Atg4a-ps, Socs4, Top2a, Ddx56, Depdc5, Scara5, Tnfaip1, Cep68, Sack1h, Pkd1l3, Utp6, C130074G19Rik, Anxa11, Mylk3, Enpp6, Xlr5c, Oas1c, Apol11b, Cnksr1, Ppil4, Prr23a4, Zfp800, Slc25a28, Kank1, Zfp74,
Pde12, Glb1, Chfr, Lta4h, Ap2b1, Trpv4, Psma2, Ccl21c, Rsph6a, Tmem40, Il18r1, Asb16, Myadml2, Rbm39, Oasl1, Zbtb33, Als2, Dbf4, Arhgef7, Srsf6, Tceal9, Qtrt2, 6030458C11Rik, Oas1e, D030056L22Rik,
Mrpl11, Srsf2, Cenpt, Ipo4, Ssh1, Adap1, Zfp110, Gramd1a, Zng1, Vps53, Cbfb, Ms4a10, Aarsd1, Capns1, Cdc37, Flvcr1, Adk, Tex10, Ift122, Zbed4, Gsdma, Dgkh, Edrf1, Cfap74, Pdcd5,
Exd1, Musk, Rtn2, Slc30a7, Acot10, Qsox2, Arhgap17, Rsph10b, Chst9, Itgb7, Hpn, S1pr2, Pnn, Glmn, Or5c1, Il18bp, Rlim, Best1, Slc50a1, Zfand2a, Rbak, Cckar, Chrna3, LTO1, Bid,
Ube2g2, Dnase2a, Cep83, Ubap1, Larp4, Batf3, Notch3, Eif2b5, Akr1d1, Alg2, Pus1, Wdr59, Top3a, Lrrc36, Tmem138, Nol8, Gch1, Asmt, Cdkal1, Smc5, Slc25a22, Srpk1, Il1rl2, Fscn1, Ccdc68,
Zfp128, Epha10, Tdg, Nsun2, Iqgap2, Nupr2, Tent4a, Socs2, Akap14, Btd, Nup85, Efna1, Prr23a2, Mapk1ip1, Batf2, Ttll3, Aifm2, Plekhg1, Ubl4b, Bsph1, Naga, Oas1b, Cfap65, Ubn1, Ak2,
Adat2, Vma21, Nos1, Vmp1, Lpar1, Zfp317, Chd1, Nr2c1, Nkrf, Ezh2, Nufip2, 2410004B18Rik, Vasp, Uspl1, Rai2, Cdk19, Fshb, P3h1, Upp1, Mrpl32, Prtn3, Il19, Snx5, Cep89, Mark3,
Fam50b, Cdk8, Med15, Mrpl42, Tyw5, Fto, Pitpnb, Rbm28, Apol9a, Vcpkmt, Shmt1, Nploc4, Ap1s1, Acot9, Zkscan5, Rps6kb1, Zfp606, Ino80d, Psme2, Fbln5, Ttll4, Mamstr, Tbc1d24, Zbtb32, Nop58,
Fanca, Rbmx2, Eya3, Pdcd11, Adpgk, Eri1, Ppan, Eml5, Dkc1, Ttc19, Oscar, Zfy1, Mdm2, Amacr, Mlkl, Susd6, Sh3bp5l, Zfp263, Fut8, Cenps, Ugcg, Tprg1l, Cstf3, Mob3a, Mtpap,
Ap1g1, Klhl2, Zup1, Arhgef18, Rslcan18, Ppp2r2a, Ahcy, Hnrnph1, Eaf1, Atat1, Prpf4b, Mterf4, Dnajc25, Slc25a51, Card14, Cdk16, Tacc1, Bmal2, Ppm1n, Tcerg1, Hdac9, Ctf1, Noc3l, Rnf4, Srsf1,
Zdhhc9, Psph, BC016579, Srsf10, Cc2d1a, Rdx, Ggct, Ufm1, Ss18l2, Traf4, Comt, Phkg2, Brix1, Cryzl1, Hnrnpa3, Prrc2c, Rrp1, Acox1, Wdr76, Rpl35a, Limk2, Zfy2, Nol9, Lman2l, Acvr1b,
Baz1a, Grpel2, Slc6a4, Zfp276, Csnk1g1, Rpl36al, Mrrf, Psmc6, Utp15, Rxra, Daglb, Zkscan14, Rsrc2, Tnip1, Cpn1, Taf4b, Zc3h18, Trim27, Cnot12, Ttc7, Ddx47, Ints8, Nup50l, Immt, Coq7,
Gna12, Ca13, Vat1, Carns1, Nom1, Atr, Lztfl1, E2f4, Abcc1, Fkbp11, Nle1, Ankrd44, Cxcr5, Ago2, Ntan1, Brpf3, Psmb10, Cwc25, Tasor2, Pbp2, Rpl22l1, Oas1f, Gpr33, Ddx39b, Poglut3,
Gpat2, Arfgef1, Plekhh1, Ccar1, Cdk11b, Klhdc4, Shisa5, Wdr43, Insl5, Paxbp1, Amd2, Stap1, Eif4a1, Ppara, Cbx5, Zfp39, Ilk, Edn3, Gtf3c2, Pecam1, Slc20a1, Nfe2l3, Hnrnpd, Bax, Ccl21d,
Cyp27b1, Apol10a, Ap2m1, Cln8, Capza1, Ptpra, Tmem92, Ptpn3, R3hdm4, Srsf12, Map4, Ccdc171, Ctcfl, Cep350, Crygb, Gamt, Rnf6, Pnpt1, Slc1a4, Cplane1, Clstn3, Cyb5d2, Zbtb43, Thrsp, Cebpg,
Tsacc, Atp6v1c2, Usp3, Nol6, Ilf3, Pcf11, Zc3h11a, Trnt1, Flt3l, Uba5, Kank2, Ryr1, Ddx5, Mfap2, Tmem43, Zfp146, Ipo5, Casc3, Pdia5, Etnk1, Med26, Mapk1ip1l, Dlgap1, Tyw1, C1qtnf1,
Tmigd3, Taar2, Mat2a, Eml3, Rab11fip1, Tardbp, Srsf9, Rab3d, Exosc10, Rangap1, Srgap1, Gdf3, Tbc1d25, Oas1g, Spata13, Sdhb, Kansl2, Ubr2, Ptcd2, Adprm, Tmem254, Gnl3, Ceacam19, Capn3, Snrpa1,
Rcc2, Kri1, Uhmk1, Tcf7l1, Plekhf1, Cdc42se1, Irgq, Hspb1, Polr3d, Psmb2, Naa15, Bud23, Nop56, Ccl21b, Pogk, Tmem91, Nxn, Pprc1, Abcc2, Dennd2c, Spag1, Serpinb11, Brat1, Pum3, Tnfrsf12a,
Eif2b4, Arfip2, Lin7c, Cct6a, Nemf, Epn3, Rrm1, Xpo5, Il11ra1, Mcm8, Apol9b, Ifit3, Foxh1, Xpnpep1, Ccnt1, Syt5, Zfyve27, Ino80, Prr23a3, Zmat5, Celf1, Cyth1, Slc9b2, Arap2, Map1lc3b,
Snx22, Sync, Rpl32, Troap, Slc30a3, Helb, Sh3bp2, Odr4, Plekhj1, Csrp1, Efhc2, Elk4, Deaf1, Rnps1, Acox3, Tmem165, Tra2b, Spen, Emc1, Slc25a37, Prickle3, Sil1, Xlr5b, Snrnp35, Ptpn2,
Rabl6, Mpp4, Rai1, Abcg1, Fut7, Mtap, Zan, Ccnl1, Casp8, Otulin, Slc25a16, Haus6, Gramd2a, Usp29, Dnah17, Oas1a, Mpp2, Seh1l, G3bp1, Wdr75, Slc25a31, Parl, Ccdc93, Cpeb1, Smn1,
Dock8, Zfp941, Ifrd2, Kremen1, Sec16a, Ammecr1l, 4930562C15Rik, Traf6, Tbc1d22b, Syne2, Bccip, Zfp78, Traf3ip3, Yod1, Slc17a1, Ell, Lrit2, Rint1, Smc1b, Stk38, Pank3, Lrrc8b, Slc11a2, Mvd, Spdya,
Ascc1, Ppp2r1a, Rab39a, U2af1, Prodh, Oas1d, Bnipl, Usp7, Mical2, Mdn1, Zfr2, Agmat, Retn, Ankle2, Uba6, Cyp11a1, Pisd, Cemip2, Zc3h8, Igflr1, Lct, Strap, Pdk2, Tex46, Prkx,
Zfp688, Zc3h15, Fam133b, Ptcd3, Snapin, Creb3l4, Exosc2, Runx1, Jak3, Khdc4, Foxk1, Eid2b, Adora3, Lix1, Psme2b, 9130401M01Rik, Prr23a1, Cep97, Actr3b, Cdan1, Brca1, Adamts9, Naa25, Pgm3, Arxes2,
Rbm15, Ipmk, Cpsf4, B4galnt2, Hsd17b13, Taf1d, Papolg, Slf2, Arxes1, Dnajc2, Faim, Adam17, Pkdrej, Ss18l1, Rmi2, Mdm4, Rubcnl, Cavin1, Dnajc12, Apol10b, Prpf8, Kirrel1, Sytl5, Ccl21a, Rbm26,
Anapc1, Gpatch4, Fignl2, Shkbp1, Pate4, Xbp1, Prpf39, Ddx39a, Sfpq, Ddt, Foxred2, Fbxo43, Il1r1, Gan, Bicra, Ltv1, Xlr5a, Drc2, Mrpl20, Muc20, Spata21, Polr2h, Pde7a, Zcchc8, Six4,
Zfp692, Zfp286, Cnot9, Frmd8, Cavin3, Nup58, Mn1, Kcnj14, Mosmo, Tmem39a, Rubcn, Eif3b, Gtpbp4, Fdft1, Mta2, Cdc7, Nphs1, Polr1c, Abce1, Crygs, Ddx51, Capn15, Mcm3ap, Tor1aip2, Prr5,
Faiml, Asxl2, Prdm15, Hspa14, Mylpf, Gpr152, Fntb, Tmem41b, Selenoi, Apc, Cfap73, Capza1b, Ecsit, Il11ra2, Relt, Trmu, Rrm2, Mak16, Ints10, Txlna, Ifit3b, Gcsam, Irf9, Amd1, Zfp961,
Gpx4, Myo9b, Otoa, Homez, Trabd, Bin3, Borcs8, Gmpr, Triml2, Nabp1, Rabggtb, Otud4, Mkln1, Nr1i3, Senp5, Cnn1, Fbln2, Otogl, Unc45a, Gramd2b, Zfp217, Stox1, Tap2, Zfp598, Ccnc,
Prx, Pianp, Dynlt5, Rc3h1, Zbtb35, Purb, Ncor1, Emg1, Thumpd2, Poglut1, Golt1b, Nckap1l, Mapre1, Iqcb1, Apol11a, Tlcd3a, Il20rb, Lmnb2, Ago3, Dazap1, Hmbox1, Lmnb1, Eif3g, Zfp791, Ppp2r1b,
Myo19, Calcoco2, Zfp369, Rad52, Gjb1, Osmr, Gphr, Rbm17, Pfn3, Ppfia3, Tgm2, Eif4g3, Mxd1, 4921524J17Rik, Letm1, Coxfa4l3, Ddx46, Chordc1, Rnf149, Zfp207, Pink1, Ubr7, Kcnh8, Zbtb5, Atg4a,
Cdk2, Lsm8, Hs3st3b1, Sp110, Zfp655, Herc2, Dot1l, Ercc6, Nat9, Chd7, Ddx55, Nol10, Ythdf1, Wdr36, Nup50, Ipcef1, Dhx15, Spg7, Pomt1, Slc25a19, Uck2, Abl2, Slc39a1, Psmg1, Pdss1,
Oas1h, Trpm6, Fam161b, Rbm4, Dennd2b, Chst12, Wfs1, Myom1, Rnf114
